Compound: PD231300
Species: Homo sapiens
Database: Probes & Drugs

Targets (11):
- LEF: biochemical pActivity 5.6
- ALDH1A1 (aldehyde dehydrogenase 1 family member A1): biochemical pActivity 4.95
- PTPN11 (protein tyrosine phosphatase non-receptor type 11): biochemical pActivity 5.35
- ACHE (acetylcholinesterase (Yt blood group)): biochemical pActivity 6.0
- IMPA1 (inositol monophosphatase 1): biochemical pActivity 6.9
- RORC (RAR related orphan receptor C): biochemical pActivity 5.45
- FTL (ferritin light chain): biochemical pActivity 4.6
- NPSR1 (neuropeptide S receptor 1): biochemical pActivity 4.9
- GFER (growth factor, augmenter of liver regeneration): biochemical pActivity 5.82
- HPGD (15-hydroxyprostaglandin dehydrogenase): biochemical pActivity 4.65
- MAPT (microtubule associated protein tau): biochemical pActivity 4.65
